Nelfa
Mus musculus, miEAA, TransmiR Transcription factors precursor

microRNAs (257):
mmu-mir-5113, mmu-mir-6962, mmu-mir-12188, mmu-mir-8118, mmu-mir-3082, mmu-mir-5122, mmu-mir-704, mmu-mir-207, mmu-mir-7654, mmu-mir-7015, mmu-mir-1306, mmu-mir-301b, mmu-mir-3084-1, mmu-mir-6391, mmu-mir-7668, mmu-mir-7084, mmu-mir-6996, mmu-mir-6516, mmu-mir-7069, mmu-mir-7667, mmu-mir-3474, mmu-mir-719, mmu-mir-6934, mmu-mir-5114, mmu-mir-1b,
mmu-mir-7037, mmu-mir-6392, mmu-mir-6908, mmu-mir-6964, mmu-mir-429, mmu-mir-3066, mmu-mir-7650, mmu-mir-9769, mmu-mir-101a, mmu-mir-6965, mmu-mir-1291, mmu-mir-320, mmu-mir-6918, mmu-mir-5615-1, mmu-mir-183, mmu-mir-6925, mmu-mir-8114, mmu-mir-140, mmu-mir-3473g, mmu-mir-6930, mmu-mir-6418, mmu-mir-6997, mmu-mir-3091, mmu-mir-6959, mmu-mir-678,
mmu-mir-291b, mmu-mir-877, mmu-mir-30c-1, mmu-mir-7071, mmu-mir-148a, mmu-mir-6935, mmu-mir-182, mmu-mir-7030, mmu-mir-6931, mmu-mir-6371, mmu-mir-5623, mmu-mir-1958, mmu-mir-6952, mmu-mir-6937, mmu-mir-1967, mmu-mir-598, mmu-mir-5627, mmu-mir-5622, mmu-mir-5125, mmu-mir-339, mmu-mir-291a, mmu-mir-7003, mmu-mir-6926, mmu-mir-6942, mmu-mir-7647,
mmu-mir-3058, mmu-mir-7024, mmu-mir-295, mmu-mir-770, mmu-mir-3102, mmu-mir-6960, mmu-mir-1946b, mmu-mir-27b, mmu-mir-686, mmu-mir-6904, mmu-mir-7663, mmu-mir-8092, mmu-mir-6400, mmu-mir-7666, mmu-mir-423, mmu-mir-7085, mmu-mir-5131, mmu-mir-294, mmu-mir-5121, mmu-mir-7045, mmu-mir-7578, mmu-mir-107, mmu-mir-6769b, mmu-mir-3572, mmu-mir-6946,
mmu-mir-6921, mmu-mir-5618, mmu-mir-8097, mmu-mir-6967-1, mmu-mir-6979, mmu-mir-6407, mmu-mir-6922, mmu-mir-12202, mmu-mir-1894, mmu-mir-3618, mmu-mir-3086, mmu-mir-7068, mmu-mir-1949, mmu-mir-3064, mmu-mir-7027, mmu-mir-425, mmu-mir-7665, mmu-mir-12197, mmu-mir-3535, mmu-mir-546, mmu-mir-148b, mmu-mir-1950, mmu-mir-292a, mmu-mir-5123, mmu-mir-484,
mmu-mir-6897, mmu-mir-6994, mmu-mir-6956, mmu-mir-7082, mmu-mir-6928, mmu-mir-6953, mmu-mir-6975, mmu-mir-200b, mmu-mir-101b, mmu-mir-7006, mmu-mir-1839, mmu-mir-761, mmu-mir-103-1, mmu-mir-7038, mmu-mir-706, mmu-mir-7119, mmu-mir-1981, mmu-mir-7002, mmu-mir-6970, mmu-mir-3069, mmu-mir-7034, mmu-mir-1933, mmu-mir-7083, mmu-mir-5625, mmu-mir-16-2,
mmu-mir-191, mmu-mir-1963, mmu-mir-7674, mmu-mir-6958, mmu-mir-7089, mmu-mir-935, mmu-mir-5134, mmu-mir-1934, mmu-mir-6898, mmu-mir-7079, mmu-mir-7116, mmu-mir-8093, mmu-mir-6954, mmu-mir-7063, mmu-mir-3473d, mmu-mir-7662, mmu-mir-3062, mmu-mir-6900, mmu-mir-130b, mmu-mir-7020, mmu-mir-7008, mmu-mir-293, mmu-mir-7046, mmu-mir-7075, mmu-mir-6971,
mmu-mir-12192, mmu-mir-677, mmu-mir-185, mmu-mir-23b, mmu-mir-1892, mmu-mir-7064, mmu-mir-6961, mmu-mir-8111, mmu-mir-130c, mmu-mir-664, mmu-mir-24-1, mmu-mir-7a-1, mmu-mir-3068, mmu-mir-6910, mmu-mir-7041, mmu-mir-12180, mmu-mir-3098, mmu-mir-744, mmu-mir-7682, mmu-mir-12185, mmu-mir-146b, mmu-mir-6951, mmu-mir-6899, mmu-mir-3076, mmu-mir-1893,
mmu-mir-688, mmu-mir-7018, mmu-mir-8094, mmu-mir-1982, mmu-mir-6984, mmu-mir-7053, mmu-mir-3094, mmu-mir-7090, mmu-mir-693, mmu-mir-7661, mmu-mir-6907, mmu-mir-7036a, mmu-mir-30e, mmu-mir-5136, mmu-mir-7051, mmu-mir-1843b, mmu-mir-6948, mmu-mir-130a, mmu-mir-8116, mmu-mir-6967-2, mmu-mir-5133, mmu-mir-7664, mmu-mir-7648, mmu-mir-151, mmu-mir-200a,
mmu-mir-7033, mmu-mir-26a-2, mmu-mir-7074, mmu-mir-96, mmu-mir-7219, mmu-mir-6986, mmu-mir-6945, mmu-mir-7048, mmu-mir-7016, mmu-mir-15b, mmu-mir-103-2, mmu-mir-491, mmu-mir-128-1, mmu-mir-7073, mmu-mir-7115, mmu-mir-7081, mmu-mir-1898, mmu-mir-1938, mmu-mir-6988, mmu-mir-12191, mmu-mir-1945, mmu-mir-3077, mmu-mir-5104b, mmu-mir-1929, mmu-mir-8100,
mmu-mir-7036b, mmu-mir-290a, mmu-mir-7026, mmu-mir-7067, mmu-mir-3084-2, mmu-mir-6911, mmu-mir-1906-1
